Npepps
Mus musculus, miEAA, NPInter mature

microRNAs (27):
mmu-miR-124-3p, mmu-miR-126a-5p, mmu-miR-128-3p, mmu-miR-129-2-3p, mmu-miR-1892, mmu-miR-1943-5p, mmu-miR-19a-3p, mmu-miR-27a-3p, mmu-miR-27b-3p, mmu-miR-320-3p, mmu-miR-323-3p, mmu-miR-335-3p, mmu-miR-338-3p, mmu-miR-3470a, mmu-miR-377-3p, mmu-miR-421-3p, mmu-miR-450a-2-3p, mmu-miR-582-3p, mmu-miR-6370, mmu-miR-6539, mmu-miR-669b-5p, mmu-miR-673-3p, mmu-miR-709, mmu-miR-7220-3p, mmu-miR-873a-5p,
mmu-miR-878-3p, mmu-miR-9-3p
